Organism: Homo sapiens
Source: Enrichr library PFOCR Pathways 2023
Set type: genes read from a pathway figure of a published paper
Resource: https://pfocr.wikipathways.org/

Genes (9):
- MCM6 (minichromosome maintenance complex component 6)
- PCNA (proliferating cell nuclear antigen)
- POLN (DNA polymerase nu)
- MCM3 (minichromosome maintenance complex component 3)
- RAD18 (RAD18 E3 ubiquitin protein ligase)
- MCM2 (minichromosome maintenance complex component 2)
- MCM5 (minichromosome maintenance complex component 5)
- MCM7 (minichromosome maintenance complex component 7)
- MCM4 (minichromosome maintenance complex component 4)

Gene list: PMC2951227 F7
Study: PMC2951227
